Organism: Homo sapiens
Source: miEAA, NPInter mature

microRNAs (1):
hsa-miR-138-2-3p

microRNA set: NONHSAG043240
